HP_APLASIA_HYPOPLASIA_INVOLVING_THE_MUSCULATURE_OF_THE_EXTREMITIES
Homo sapiens, MSigDB 2026.2.Hs, Human Phenotype Ontology

Aplasia/Hypoplasia involving the musculature of the extremities

Exact source: HP:0009128

Members (6):
FLNA, LMX1B, MAP3K7, RBM8A, SALL4, TBX5
